autosomal dominant intellectual developmental disorder 47
Homo sapiens, Alliance of Genome Resources disease annotations

An autosomal dominant intellectual developmental disorder that has material basis in heterozygous mutation in the STAG1 gene on chromosome 3q22.

Identifier: DOID:0080238
Synonyms: autosomal dominant mental retardation 47; INTELLECTUAL DISABILITY, AUTOSOMAL DOMINANT 47; MRD47; STAG1-RELATED CONDITION
Parent terms: is a autosomal dominant intellectual developmental disorder
Evidence codes: IAGP association of genotype and phenotype

Associated genes (1):
- STAG1 (STAG1 cohesin complex component): implicated, IAGP
